Organism: Homo sapiens
Source: Enrichr library GeDiPNet 2023
Set type: genes associated with a disease
Resource: http://gedipnet.bicnirrh.res.in/

Genes (350):
ABCB5 ABL1 ACD ACER3 ACVR1 ADAMTS20 AFG3L1P AHR AKR1B10 AKT1 AKT3 ALDH1A1 ALDH1A3 ALK ANKRD11 APEX1 ARAF ARL2 ARL5B ARNT ASF1A ASIP ATF1 ATM AURKA
B2M BAP1 BARD1 BATF2 BCL2L12 BPIFA3 BRAF BRCA1 BRCA2 BRIP1 BZW1 C11orf65 C11orf68 CAPN1 CASC11 CASP10 CASP8 CBS CCDC63 CCND1 CD163L1 CDC50B CDH1 CDK10 CDK2
CDK4 CDK5RAP1 CDKAL1 CDKN1C CDKN2A CDKN2B CHEK2 CLNS1A CLPTM1L CLU CNNM1 CNOT9 CNR1 COL2A1 CP CPT1C CREB1 CREBBP CRNKL1 CRYBG1 CSF2 CSF3 CST6 CTH CTLA4
CTNNB1 CTSC CTXND2 CUBN CUL3 CUX1 CXCR4 CYP1B1 CYP1B1-AS1 CYP21A2 DBNDD1 DCBLD1 DCC DDB2 DDIT4L DEF8 DLG2 DNAJC1 DNAJC15 DOCK8 DRAP1 DSC1 E2F1 ECHDC1 EDA
EIF1AD EP300 EPB41 EPHX3 EPO EPOR ERBB2 ERBB4 ERCC1 ERCC2 ERCC3 ERCC4 ERCC5 ERCC6 EWSR1 EZH2 F2RL1 FANCA FASLG FASN FAT4 FBN1 FBXW7 FHIP2A FLACC1
FLT1 FMN1 FTO GAB2 GDF15 GLO1 GNA11 GNAQ GNAS GOPC GPAM GPHA2 GPR37 GPRC5A GRIN2A GRM3 HDAC2 HDAC4 HDAC6 HERC2 HIKESHI HOXA9 HOXB13 HOXD12 HPSE
HRAS HS3ST5 HSPA1A IDH1 IFNA1 IFNA2 IFNA5 IFNB1 IFNG IL1RAPL1 IL2 INCENP IQCH IRF3 JAKMIP2 JMJD6 KDM1A KDM4A KDM4B KDM4C KHDRBS2 KHSRPP1 KIT KLLN KLRB1
KLRK1 KNSTRN KRAS LGALS3 LINC-PINT LINC01505 LINC02218 LRP1B LXN MAGEA1 MAGEC1 MAP2K1 MAP2K2 MAP3K5 MAP3K9 MBTPS2 MC1R MDM2 MELTF MET MGMT MIR340 MITF MLANA MLLT10
MMP8 MPST MRE11 MRPL49 MTAP MTOR MTPAP MX2 MYC MYH7B MYO1B MYO7A NBN NCOA6 NDRG1 NF1 NF2 NFIC NFKBIE NORAD NPAP1 NPPA NRAS NT5DC1 NUS1
OCA2 PAK1 PALB2 PALLD PARP1 PAX4 PAX6 PCDHB8 PDCD1 PDGFRA PERP PHF20 PHGDH PIGU PIK3CA PIK3R1 PIP4K2A PKMYT1 PLA2G6 PLCB4 PMEL POLH POMC POT1 PPARD
PPARG PPARGC1B PPP1R14B PPP6C PRAME PRDX2 PRSS23 PTEN PTER PTGS2 PTK2B PTPN11 PTPRK PTPRO QPCT RAC1 RAC2 RAD50 RAD51 RAD51C RAD51D RAF1 RAI1 RALY RAP1GAP
RASA2 RAX REC8 RET RFX6 RIN1 RMDN2 RNF43 ROS1 RPP38 RPS3 S100A4 SAC3D1 SDHB SDHC SDHD SEC23B SETDB1 SF1 SF3B1 SF3B2 SIPA1 SLC15A2 SLC17A5 SLC25A45
SLC35G2 SLC39A12 SLC45A2 SLC5A5 SLC6A11 SMAD4 SNAPC5 SPATA33 STAG2 STIP1 STK11 STN1 STX17 SUZ12 SYK SYNE2 SYT4 TAS2R60 TASOR2 TERF2IP TERT TET2 TFPI2 TLR4 TMEM132B
TNC TNF TNFRSF19 TP53 TRAPPC1 TRPV3 TRRAP TSPYL4 TTC7B TYR TYRP1 UBR4 UGT2B10 USP6NL VEGFC VGLL2 WDPCP WDR74 WFDC1 WHR1 XPA XPC XRCC3 ZNF438 ZNF831

Set: Melanoma
